Organism: Homo sapiens
Source: ChEA3, Enrichr query co-occurrence library
Content: the 300 genes that most often appear with the factor in gene lists submitted for enrichment analysis

Co-occurring genes (294):
CRYBA2, INSM1, CACNA1A, EGR1, NR4A2, VGF, SLC6A2, FOS, SCG2, CDK5R2, TINAGL1, NEUROD1, BHLHE40, FOXA1, FOXA2, MAFB, CHGB, ATF3, PAX6, CHGA, LGALSL, PCSK2, BDNF, FOXQ1, PTPRN2,
MNX1, LMX1A, NPPC, PTP4A3, ONECUT2, NR5A1, AURKB, KLF4, EGR3, SOX17, C1QTNF1, COL2A1, PTPRN, PXDN, GATA4, GATA2, LHX3, JUN, CHD6, SOX9, ISL1, EGR2, PDHX, DLK1, EN1,
MRTFA, PLPPR3, NPTX2, IHH, PHOX2B, FOXF2, LMX1B, GNAS, LEF1, UBA2, NEUROG3, PITX2, EN2, CARTPT, OLFM1, ADRA2A, GPX3, SIM2, IGFBP2, NEFM, GATA3, POLR2D, NCOA3, LHX1, CCND2,
CAMK2B, SGK3, NPY, CDH19, PRRX1, PROX1, DLX2, PAX5, IRF1, LHX2, VSIG2, HOXC6, TBX1, VIM, HOXD11, HOXA5, PCSK1, EMX2, SYT13, CPA4, POU3F3, MECOM, SCGN, DLX1, COL1A1,
SSTR1, IRX2, TAC1, FOSB, TRPM2, HAND1, GFI1, DNER, HOXD13, TLX1, RGS18, PDGFRA, CXCL10, DDC, BARHL1, CPAMD8, PTPRT, NNAT, RHOB, TTR, SLIT3, SGCG, ZBTB16, BARX1, PITX1,
WNT10A, LHFPL3, GATA5, TAL1, MSX1, PAX9, SP5, GAD1, CDX2, CA4, NFIB, EGR4, RET, VWA5B2, GDF15, LPAR1, KCNH4, NR4A1, PAX7, IRX4, FOXD1, ITM2C, ADM, GCH1, NTF3,
NEUROD2, PAX2, TXNIP, EMX1, CDKN1A, LOXL2, DPP6, SMIM29, RAB3B, LHX5, BTG2, WNT6, NPTX1, OTX1, ADCYAP1, PAX3, SYT2, SNAP25, TBX2, SMOC1, TMEFF2, LHX4, CDH22, HOXD10, HSPB1,
MYB, GATA6, ALX4, HOOK2, LPL, KRT18, FN1, WT1, IGFBP3, TFAP2A, EFNA2, RGS16, PAX8, LHX6, EVX1, SCRT1, OLIG2, FMO4, HAND2, COLEC11, GBX2, HOXD9, CAMK2N1, ONECUT1, GRM4,
HLX, VSTM2L, KCNK3, CCK, HOXB13, ZIC2, NR5A2, ESRRG, IGFBP5, AKAP12, SERPINE2, FAM163A, DMRTA2, TBX3, MLXIPL, SLC26A4, INA, CCND1, FGFR1, ASCL1, TBX4, PYY, NMNAT2, PRNP, HOOK1,
PRDM16, NEFH, HNF1B, OSER1, NR2F1, TNS1, CSTB, EBF1, HOXB5, LHX9, PAX1, CRMP1, CPLX2, SYT5, RESP18, CEBPA, HEY2, UNC5A, CDO1, NELL2, NFASC, FLI1, PCDH8, DUSP12, DDR2,
FOXD3, RAP1GAP, GSX1, NELL1, LMO1, EOMES, SLC6A4, FOXC1, GAL, KIF1A, LGALS12, WNT3, ID3, ABCC8, DDIT4, KCNH6, NEFL, NFATC1, MELTF, HOXB7, APOD, SIX3, NRXN2, PDGFB, BMP7,
HMX1, IGF2, POU4F2, PXMP2, RTN1, IRX1, ADH7, MOCOS, CALB1, HOXB6, FOXF1, SCN9A, RASD1, ALPL, CYP26B1, SEZ6, GNG4, KLF6, NOL3

Transcription factor: FEV (FEV transcription factor, ETS family member)
